Organism: Mus musculus
Source: MSigDB 2026.2.Mm, Mammalian Phenotype Ontology

Members (7):
Cacng8, Gpr88, Gripap1, Nfix, Nr2f1, Ntm, Wwc1

Set: MP_IMPAIRED_ACTIVE_AVOIDANCE_BEHAVIOR
impaired ability to escape a hostile environment to actively avoid the unpleasant or punishing stimuli ( e.g. shock) previously encountered in this environment
Exact source: MP:0012293
